microRNA set: negative regulation of bile acid secretion (GO:0120190)
Species: Homo sapiens
Database: miEAA, GO Annotations mature

microRNAs (1):
- hsa-miR-33a-5p
